Organism: Mus musculus
Source: Gene Ontology annotations
Aspect: biological process
Evidence codes: IDA direct assay; IEA electronic annotation; IMP mutant phenotype; ISO sequence orthology

Genes annotated directly (8):
- Lrrc17 (leucine rich repeat containing 17): involved in, IDA PMID:19336404
- Blvrb (biliverdin reductase B): acts upstream of or within, IMP PMID:33359909
- Mir188 (microRNA 188): acts upstream of or within, IDA PMID:25751060; IMP PMID:25751060
- Ctc1 (CTS telomere maintenance complex component 1): acts upstream of or within, IMP PMID:22531781
- Fancb (Fanconi anemia, complementation group B): acts upstream of or within, IMP PMID:26658157
- Hoxb4 (homeobox B4): acts upstream of or within, IMP (results in development of bone marrow) PMID:14962901
- Asxl1 (ASXL transcriptional regulator 1): acts upstream of or within, IMP PMID:19861679
- Lipa (lipase A, lysosomal acid type): acts upstream of or within, IMP PMID:20348241

Genes annotated directly: involved in, IEA; ISO (4):
- Ptprc (protein tyrosine phosphatase receptor type C)
- Trp53 (transformation related protein 53)
- Lrp5 (low density lipoprotein receptor-related protein 5)
- Sbds (SBDS ribosome maturation factor)

GO term: bone marrow development
The process whose specific outcome is the progression of the bone marrow over time, from its formation to the mature structure.
Identifier: GO:0048539
Parent terms: is a tissue development; is a hematopoietic or lymphoid organ development; part of bone development
